Gene set: 18487511-Table1
Species: Homo sapiens
Database: Harmonizome dataset GeneSigDB Published Gene Signatures
Study: PMID:18487511
Link: http://genesigdb.org/genesigdb/signaturedetail.jsp?signatureId=18487511-Table1
Set type: PubMedID
Association: gene-PubMedID associations by PubMedID of publication reporting gene signature
Measurement: association by data aggregation

Genes (36):
- HLA-DRA (major histocompatibility complex, class II, DR alpha)
- BSG (basigin (Ok blood group))
- HLA-B (major histocompatibility complex, class I, B)
- ANK1 (ankyrin 1)
- SLC4A1 (solute carrier family 4 member 1 (Diego blood group))
- AHSP (alpha hemoglobin stabilizing protein)
- EPOR (erythropoietin receptor)
- HLA-DRB1 (major histocompatibility complex, class II, DR beta 1)
- HLA-G (major histocompatibility complex, class I, G)
- AQP1 (aquaporin 1 (Colton blood group))
- TPSB2 (tryptase beta 2)
- ERMAP (erythroblast membrane associated protein (Scianna blood group))
- NFE2 (nuclear factor, erythroid 2)
- ART4 (ADP-ribosyltransferase 4 (inactive) (Dombrock blood group))
- MPO (myeloperoxidase)
- ALAD (aminolevulinate dehydratase)
- UROD (uroporphyrinogen decarboxylase)
- CD44 (CD44 molecule (IN blood group))
- PKLR (pyruvate kinase L/R)
- ALAS2 (5'-aminolevulinate synthase 2)
- ARG1 (arginase 1)
- FCER1A (Fc epsilon receptor Ia)
- HLA-DRB4 (major histocompatibility complex, class II, DR beta 4)
- PRG3 (proteoglycan 3, pro eosinophil major basic protein 2)
- BCAM (basal cell adhesion molecule (Lutheran blood group))
- HLA-A (major histocompatibility complex, class I, A)
- RNASE2 (ribonuclease A family member 2)
- TPSAB1 (tryptase alpha/beta 1)
- TMOD1 (tropomodulin 1)
- EPB42 (erythrocyte membrane protein band 4.2)
- HLA-DPB1 (major histocompatibility complex, class II, DP beta 1)
- IL4R (interleukin 4 receptor)
- ACKR1 (atypical chemokine receptor 1 (Duffy blood group))
- HBE1 (hemoglobin subunit epsilon 1)
- NCF4 (neutrophil cytosolic factor 4)
- GYPA (glycophorin A (MNS blood group))
